Organism: Homo sapiens
Source: Harmonizome dataset GeneSigDB Published Gene Signatures
Set type: PubMedID
Association: gene-PubMedID associations by PubMedID of publication reporting gene signature
Measurement: association by data aggregation

Genes (10):
- SLC25A6 (solute carrier family 25 member 6)
- TMSB4Y (thymosin beta 4 Y-linked)
- ARHGEF39 (Rho guanine nucleotide exchange factor 39)
- TUBA1B (tubulin alpha 1b)
- ITGA5 (integrin subunit alpha 5)
- SFT2D2 (SFT2 domain containing 2)
- SPTBN1 (spectrin beta, non-erythrocytic 1)
- UNC79 (unc-79 subunit of NALCN channel complex)
- ARL6IP1 (ARL6 interacting reticulophagy regulator 1)
- PDZK1 (PDZ domain containing 1)

Set: 14728809-Table3b
Study: PMID:14728809
Link: http://genesigdb.org/genesigdb/signaturedetail.jsp?signatureId=14728809-Table3b
